retinal artery occlusion
Xenopus laevis, Alliance of Genome Resources disease annotations

Sudden ISCHEMIA in the RETINA due to blocked blood flow through the CENTRAL RETINAL ARTERY or its branches leading to sudden complete or partial loss of vision, respectively, in the eye.

Identifier: DOID:8483
Synonyms: Retinal Artery Occlusions
Parent terms: is a retinal vascular occlusion; is a Arterial Occlusive Diseases
Evidence codes: IEA electronic annotation

Associated genes (5):
- il6.L (interleukin 6 L homeolog): implicated via orthology, IEA based on IL6 (Hsa)
- f5.L (coagulation factor V (proaccelerin, labile factor) L homeolog): implicated via orthology, IEA based on F5 (Hsa)
- il10.S (interleukin 10 S homeolog): implicated via orthology, IEA based on IL10 (Hsa)
- il6.S (interleukin 6 S homeolog): implicated via orthology, IEA based on IL6 (Hsa)
- il10.L (interleukin 10 L homeolog): implicated via orthology, IEA based on IL10 (Hsa)
